increased vacuolar glutamine level
Schizosaccharomyces pombe, PomBase single-locus phenotype annotations

A cell phenotype observed in the vegetative growth phase of the life cycle in which the amount of L-glutamine measured in the vacuole is higher than normal.

Identifier: FYPO:0004770
Synonyms: increased level of glutamine in vacuole; increased vacuolar glutamine level during vegetative growth; increased vacuolar L-glutamine level
Parent terms: is a increased level of substance in vacuole; is a increased cellular glutamine level

Genes whose perturbation gives this phenotype (1):
- avt3 (vacuolar amino acid transmembrane transporter Avt3): avt3delta (deletion, Substance quantification) PMID:26083598
